Organism: Homo sapiens
Source: DisGeNET, all sources
Class: Pathologic Function

Score 0.1 to 0.3 (66):
ACADS, ABCD1, ARSA, ENTPD1, CREBBP, CSF1R, CTNS, DNMT1, DPYS, TYMP, BPTF, FKTN, GBE1, GJA1, GJB1, GRN, HTT, HMGCL, KARS1, KCNQ1, LAMB1, MAPT, MEFV, MTM1, PAFAH1B1,
PDHA1, PEX6, POLG, PSEN1, SPG7, TK2, VCP, YY1, ST3GAL5, SQSTM1, EIF2B5, CYP7B1, POMT1, KIF1C, AFG3L2, DHX30, CLASP1, SZT2, CHMP2B, RPS6KC1, RRM2B, LIPT1, TREM2, MAGEL2, TMEM106B,
NAXD, TMEM165, GATAD2B, IFIH1, FKRP, UBA5, SPG11, ASXL3, TUBB6, MTFMT, RNF168, C9orf72, SLC13A5, CRPPA, RNU4ATAC, NPHP3-ACAD11

Score below 0.1, mostly text-mined (6):
APOE ACE MMP3 MMP9 MTHFR NOS3

Disease: Leukoaraiosis
UMLS: C0948163
